hypertrichosis
Homo sapiens, Rat Genome Database disease ontology annotations

A hair disease characterized by hair growth that is abnormal in quantity or location.

Identifier: DOID:420
Synonyms: hypertrichoses
Parent terms: is a hair disease
Child terms with annotated genes: Fontaine progeroid syndrome (1); Barber-Say syndrome (1); hypertrichotic osteochondrodysplasia Cantu type (2); Ambras type hypertrichosis universalis congenita (1); Oliver-McFarlane syndrome (1); Coffin-Siris syndrome (18); Amaurosis Hypertrichosis (1); Facial Dysmorphism, Hypertrichosis, Epilepsy, Intellectual/Developmental Delay, and Gingival Overgrowth Syndrome (1); Generalized Hypertrichosis Terminalis, with or without Gingival Hyperplasia (1); Facial Hypertrichosis (4)
Evidence codes: EXP inferred from experiment; IAGP association of genotype and phenotype

Genes annotated directly (35):
- EP300 (EP300 lysine acetyltransferase): IAGP from ClinVar; IAGP from ClinVar PMID:25741868
- ASXL1 (ASXL transcriptional regulator 1): IAGP from ClinVar PMID:25741868
- NAGLU (N-acetyl-alpha-glucosaminidase): IAGP from ClinVar PMID:10094189
- ZEB2 (zinc finger E-box binding homeobox 2): IAGP from ClinVar PMID:15121779
- IL1RAPL1 (interleukin 1 receptor accessory protein like 1): IAGP from ClinVar PMID:25741868
- CDK13 (cyclin dependent kinase 13): IAGP from ClinVar PMID:25741868
- DDX3X (DEAD-box helicase 3 X-linked): IAGP from ClinVar PMID:25741868
- SMC1A (structural maintenance of chromosomes 1A): IAGP from ClinVar PMID:17273969
- SETD5 (SET domain containing 5): IAGP from ClinVar PMID:25741868; IAGP from ClinVar PMID:28492532
- SCN2A (sodium voltage-gated channel alpha subunit 2): IAGP from ClinVar PMID:25741868
- KMT2A (lysine methyltransferase 2A): IAGP from ClinVar; IAGP from ClinVar PMID:25741868
- CREBBP (CREB binding lysine acetyltransferase): IAGP from ClinVar PMID:25741868
- MAU2 (MAU2 sister chromatid cohesion factor): IAGP from ClinVar PMID:25741868
- SLC29A3 (solute carrier family 29 member 3): EXP from CTD PMID:19336477
- IRF2BPL (interferon regulatory factor 2 binding protein like): IAGP from ClinVar PMID:25741868
- PTEN (phosphatase and tensin homolog): IAGP from ClinVar PMID:23161105
- NBAS (NBAS subunit of NRZ tethering complex): IAGP from ClinVar PMID:25741868
- ZC4H2 (zinc finger C4H2-type containing): IAGP from ClinVar PMID:25741868
- BAP1 (BRCA1 associated deubiquitinase 1): IAGP from ClinVar PMID:25741868
- POLR3A (RNA polymerase III subunit A): IAGP from ClinVar PMID:25741868
- GRIN2B (glutamate ionotropic receptor NMDA type subunit 2B): IAGP from ClinVar PMID:25741868
- ARID1B (AT-rich interaction domain 1B): IAGP from ClinVar PMID:25741868
- SCN8A (sodium voltage-gated channel alpha subunit 8): IAGP from ClinVar PMID:24888894
- ANKRD11 (ankyrin repeat domain 11): IAGP from ClinVar; IAGP from ClinVar PMID:21782149
- ABCC9 (ATP binding cassette subfamily C member 9): IAGP from ClinVar PMID:22608503
- BMPER (BMP binding endothelial regulator): IAGP from ClinVar PMID:25741868
- CEP290 (centrosomal protein 290): IAGP from ClinVar PMID:25741868
- WBP11 (WW domain binding protein 11): IAGP from ClinVar PMID:25741868
- FREM1 (FRAS1 related extracellular matrix 1): IAGP from ClinVar PMID:25741868
- CNKSR2 (connector enhancer of kinase suppressor of Ras 2): IAGP from ClinVar PMID:25741868
- NBEA (neurobeachin): IAGP from ClinVar PMID:25741868
- NF1 (neurofibromin 1): IAGP from ClinVar PMID:16944272
- CTNNA1 (catenin alpha 1): IAGP from ClinVar PMID:25741868
- HUWE1 (HECT, UBA and WWE domain containing E3 ubiquitin protein ligase 1): IAGP from ClinVar PMID:25741868
- PUF60 (poly(U) binding splicing factor 60): IAGP from ClinVar; IAGP from ClinVar PMID:25741868

Genes annotated directly: IAGP from ClinVar (4):
RAB3GAP1, BCL11B, VPS13B, MED13L

Further genes annotated to more specific terms (26):
ARID1A, DPF2, MECP2, ABCA5, ARID2, NIPBL, SMARCE1, SOX4, SMARCB1, SMARCA4, SLC25A24, SMARCD1, BICRA, SMARCC2, KCNJ8, TWIST2, CNNM4, ARSL, KDM8, INTS1, KCNK4, SOX11, GIGYF1, SMARCA2, PNPLA6,
PLIN4
